transcription factor TFIIIC complex
Canis lupus familiaris, Gene Ontology annotations

A heterotrimeric transcription factor complex that is involved in regulating transcription from RNA polymerase III (Pol III) promoters. TFIIIC contains three conserved subunits that associate with the proximal Pol III promoter element, and additional subunits that associate with sequence elements downstream of the promoter and are more diverged among species. It also functions as a boundary element to partition genome content into distinct domains outside Pol III promoter regions.

Identifier: GO:0000127
Parent terms: is a RNA polymerase III transcription regulator complex
Aspect: cellular component
Evidence codes: IBA biological aspect of ancestor; IEA electronic annotation

Genes annotated directly (6):
- GTF3C1 (general transcription factor IIIC subunit 1): part of, IEA; IBA
- GTF3C2 (general transcription factor IIIC subunit 2): part of, IBA; IEA
- GTF3C3 (general transcription factor IIIC subunit 3): part of, IBA; IEA
- GTF3C4 (general transcription factor IIIC subunit 4): part of, IEA; IBA
- GTF3C5 (general transcription factor IIIC subunit 5): part of, IEA; IBA
- GTF3C6 (general transcription factor IIIC subunit 6): part of, IBA; IEA
